Phenotype: Sparse medial eyebrow
Species: Homo sapiens
Database: Human Phenotype Ontology gene annotations
Description: Decreased density/number and/or decreased diameter of medial eyebrow hairs.
Identifier: HP:0025325
Synonyms: Medial thinning of eyebrow
Parent terms: is a Sparse eyebrow

Genes with this phenotype in their diseases (7):
- NUP188 (nucleoporin 188): sandestig-stefanova syndrome (OMIM:618804, 1/2)
- TCF4 (transcription factor 4): Pitt-Hopkins syndrome (OMIM:610954, 4/4)
- SMARCA2 (SWI/SNF related BAF chromatin remodeling complex subunit ATPase 2): intellectual disability-sparse hair-brachydactyly syndrome (OMIM:601358, 1/3)
- RNU2-2 (RNA, U2 small nuclear 2): developmental and epileptic encephalopathy 119 (OMIM:621304, 1/1)
- SIAH1 (siah E3 ubiquitin protein ligase 1): Buratti-Harel syndrome (OMIM:619314, 5/5)
- CACHD1 (cache domain containing 1): Davis-Wells syndrome (OMIM:621566, 1/6)
- KAT6A (lysine acetyltransferase 6A): autosomal dominant intellectual disability-craniofacial anomalies-cardiac defects syndrome (OMIM:616268, 5/5)
